Compounds and their targets, Probes & Drugs
Organism: Homo sapiens
Each line gives the genes, then the name.

RRM2 (inhibitor) -> GEMCITABINE ELAIDATE
RRM2 (modulator) -> LY-2334737
RTT109 (biochemical pActivity 4.0) -> PD148034
RTT109 (biochemical pActivity 4.12) -> PD148367
RTT109 (biochemical pActivity 4.3) -> PD148187
RTT109 (biochemical pActivity 4.31) -> PD148216
RTT109 (biochemical pActivity 4.46) -> PD148198
RTT109 (biochemical pActivity 4.47) -> PD148209
RTT109 (biochemical pActivity 4.5) -> PD148206
RTT109 (biochemical pActivity 4.67) -> PD148180
RTT109 (biochemical pActivity 4.69) -> PD148184
RTT109 (biochemical pActivity 4.76) -> PD148182
RTT109 (biochemical pActivity 4.76) -> PD148250
RTT109 (biochemical pActivity 4.82) -> PD148237
RTT109 (biochemical pActivity 4.84) -> PD148212
RTT109 (biochemical pActivity 4.86) -> PD148223
RTT109 (biochemical pActivity 4.89); EP300 (biochemical pActivity 5.55); GCN5 (biochemical pActivity 5.17) -> PD148190
RTT109 (biochemical pActivity 4.92) -> PD148252
RTT109 (biochemical pActivity 4.96) -> PD148249
RTT109 (biochemical pActivity 4.97) -> PD148196
RTT109 (biochemical pActivity 4.98) -> PD148177
RTT109 (biochemical pActivity 5.0) -> PD148181
RTT109 (biochemical pActivity 5.02) -> PD148248
RTT109 (biochemical pActivity 5.03) -> PD148254
RTT109 (biochemical pActivity 5.05); EP300 (biochemical pActivity 5.12); GCN5 (biochemical pActivity 4.96) -> PD148255
RTT109 (biochemical pActivity 5.09); MGLL (covalent; biochemical pActivity 4.8); FAAH (covalent) -> N-Phenylmaleimide
RTT109 (biochemical pActivity 5.12) -> PD148234
RTT109 (biochemical pActivity 5.14) -> PD148251
RTT109 (biochemical pActivity 5.15) -> PD148371
RTT109 (biochemical pActivity 5.16); MGLL (covalent; biochemical pActivity 4.85); FAAH (covalent) -> p-Tolylmaleimide
RTT109 (biochemical pActivity 5.18) -> PD148092
RTT109 (biochemical pActivity 5.18) -> SR31527 (chloride)
RTT109 (biochemical pActivity 5.18) -> PD148235
RTT109 (biochemical pActivity 5.2) -> PD148091
RTT109 (biochemical pActivity 5.2); FSCN1 (biochemical pActivity 5.7) -> PD148204
RTT109 (biochemical pActivity 5.22) -> PD148108
RTT109 (biochemical pActivity 5.22); EP300 (biochemical pActivity 5.21); GCN5 (biochemical pActivity 4.7) -> PD148247
RTT109 (biochemical pActivity 5.24); FSCN1 (biochemical pActivity 5.3) -> PD148200
RTT109 (biochemical pActivity 5.26); FAAH (biochemical pActivity 5.28); MGLL (biochemical pActivity 5.01) -> N-(4-Phenoxyphenyl)maleimide
RTT109 (biochemical pActivity 5.29) -> PD148093
